Set: 1,2-bis(2-aminophenoxy)ethane-N,N,N',N'-tetraacetic acid
Species: Homo sapiens
Database: Harmonizome dataset CTD Gene-Chemical Interactions
Link: http://ctdbase.org/detail.go?type=chem&acc=C025603
Set type: chemical
Association: gene-chemical associations by manual literature curation
Measurement: association by literature curation

Genes (19):
CASP3 CYCS IL4 ABCA1 CREB1 MMP9 CREBBP AGT XIAP MAPK8 RPS6KB1 NFE2L2 BID IL1A PRKACA PARP1 LRP1 CACNA1E PDGFB
